# PD170018

Organism: Homo sapiens
Source: Probes & Drugs

Targets (8):
- BLK (BLK proto-oncogene, Src family tyrosine kinase): biochemical pActivity 6.7
- BTK (Bruton tyrosine kinase): cellular pActivity 6.0
- EGFR (epidermal growth factor receptor): cellular pActivity 5.9
- ITK (IL2 inducible T cell kinase): covalent; biochemical pActivity 8.32; cellular pActivity 8.32
- JAK3 (Janus kinase 3): cellular pActivity 6.91
- LCK (LCK proto-oncogene, Src family tyrosine kinase): biochemical pActivity 7.13
- MAP3K7 (mitogen-activated protein kinase kinase kinase 7): biochemical pActivity 7.27
- TAB1 (TGF-beta activated kinase 1 (MAP3K7) binding protein 1): biochemical pActivity 7.27
